autosomal dominant Parkinson disease 8
Homo sapiens, GenCC gene-disease validity submissions

Identifier: MONDO:0011764

Genes (1):
- LRRK2 (leucine rich repeat kinase 2): strong (autosomal dominant, Genomics England PanelApp); strong (autosomal dominant, Labcorp Genetics (formerly Invitae)) PMID:15726496 PMID:16251215; definitive (autosomal dominant, Laboratory for Molecular Medicine)
